Organism: Homo sapiens
Source: ChEA3 tissue library, osteoblast
Content: genes co-expressed with the factor in samples of this tissue

Co-expressed genes (300):
RCC2P4, RP11-210K20.6, DNAJC19P1, MTND1P36, RORC, RP11-63A23.2, TMED11P, RBPMSLP, ZNF571, AP000654.5, PLA2G10, GTF2IP7, AGO3, ZNF546, CLEC4E, FYB2, ASNSP6, RP11-33E24.3, MTND1P16, SMIM18, RP11-95I19.2, CSPG4P12, FCRL5, YBX1P8, ZNF471,
ABO, HTR1DP1, SERPINA10, RP11-484L7.1, ACSM3, DIPK2B, HTRA4, TPTE2P2, IQCF3, SFT2D2, CTC-329H14.1, BAZ2B, CFAP69, TBC1D32, SEPTIN7P1, CCDC169, DNM1P51, FAT1P1, AP3B2, RP5-862P8.3, BCAS2P2, ZNF233, NXNL2, ZNF606, TOR1AIP2,
KCNV1, ASB4, DELEC1, SPATA6L, RP11-124L9.2, ZNF429, KRT37, MDM4, GOLGA2P5, RP5-884C9.3, INTU, PPP6R2P1, ADH4, UBE2Q2P2, RP11-749H20.3, RP11-211A18.1, TRAPPC3L, SCAI, RP11-483G21.3, ERVW-1, RP11-455G16.1, FER1L5, ARHGAP15, RP11-428G5.1, RP11-972L6.2,
KARS1P1, FBXO15, ZNF426, HRNR, ZNF37A, CYP46A1, AC084121.14, RPL21P38, RP11-47F1.1, EFCAB12, RP11-325K19.6, SULT1C5P, ADAM32, TMC2, LYPLA2P1, FAM47E, RP11-1023L17.1, B4GALNT2, MTCO3P15, PROM1, MPV17L, RGS13, EYS, HNRNPA3P2, ANKRD36B,
GVQW1, INSL6, ANKRD36BP2, EFCAB6, ZNF717, ZNF808, FBXL20, CCDC144A, RP11-1023L17.2, ASPA, ZNF765, EFCAB3, SPATA17, CAPS2, LECT2, ZNF385C, ANKRD36P1, RFX4, CNGB1, ACSM2A, ODAD1, SLC25A39P1, AC097721.1, AC008072.1, TTC16,
FGF13, ZNF8, TIGD1, DYNAP, NDUFB9P1, CCL16, ZBTB3, CSMD3, RP11-668G10.2, CTCFL, ZNF490, FAM227A, USP8P1, ANKRD20A19P, RP11-451O18.1, RPL7P2, CHP2, RP11-467I20.4, RP11-386I23.1, CD6, NOL9, ANGEL2, SEC14L5, ZNF268, BMP5,
ZNF619, GUSBP2, CIAO2AP1, FABP7P1, RP11-793H13.12, RP11-572M11.2, ZNF8-ERVK3-1, RP11-182I10.2, LCLAT1, MTND5P25, RP11-9J18.1, USP8, HMGB1P23, ZBP1, C4BPB, SLC60A2, KCNE1, MBD5, C10orf53, GXYLT2, ZNF70, INPP5B, RP11-974F13.5, ZNF264, IGFL4,
PCCA, IL21, POU5F2, SMIM5, BSPRY, OR10P1, ZNF430, ZNF568, PATE4, ZNF445, TNRC6B, SLC1A6, ARIH1, RPS3P6, PHF3, RP11-241J12.3, RP11-626A5.2, RP11-384L8.2, RBBP4P4, FAM186A, ZNF611, CSPG4P11, FMO5, ONECUT3, ZNF562,
CCDC40, CTD-2311M21.2, TTC34, APOL4, ZNF670-ZNF695, OTUD7B, CTD-2554C21.2, KRT18P62, TBL1XR1, RPL27P12, RP11-98J23.1, FTO, RP11-402L5.2, RP11-950K24.2, MEGF11, IGSF6, ALDH6A1, C12orf76, TNR, SMAD2, CYP4A22, KB-1205A7.1, HSPA8P18, ZDHHC15, HSPD1P11,
COX5BP3, SPATA31G1, RP11-218C23.1, NCMAP, HNRNPA1P68, STK33, WHAMMP3, PRDM14, PLEKHA5, RP11-857B24.2, RPS2P44, IRAK1BP1, TMPRSS4, SLC35E2A, AC104304.4, RGSL1, EPC1, RP11-775J23.2, LAX1, SLC22A25, DIP2C-AS1, ZNF766, MYORG, ZNF844, HMGN1P12,
ZNF780A, ATP5MGL, RP11-1415C14.4, NDUFA9P1, ZNF333, ATM, NRDE2, POLR1HASP, ANXA13, AC084290.2, SLC25A5P3, ZFP14, FBXO24, GALR1, PDE6A, RP11-646I6.3, LHFPL5, OFD1P17, CEP192, PRORY, MTND5P26, RPS27P14, TECRL, DPY19L1P2, PRDX2P3,
ZNF37BP, SHPRH, PREX2, MPPED2, RP11-16E23.4, ZNF785, RP11-320P11.1, RP11-484L7.2, HYDIN, HELZ, POU5F1P5, RPL12P43, KANSL1L, GTSF1, RP11-532F6.2, ZSWIM1, LGALS7B, AKR1B15, REL, SAMD11P1, RP11-203I2.2, RP11-767L7.2, RP11-252A24.2, DNAH7, ZNF585B

Transcription factor: PRDM9 (PR/SET domain 9)
